Organism: Homo sapiens
Source: Harmonizome dataset Reactome Pathways 2024
Set type: pathway
Association: protein-pathway associations from curated pathways
Measurement: association by literature curation

Genes (39):
- ADRM1 (ADRM1 26S proteasome ubiquitin receptor)
- ATM (ATM serine/threonine kinase)
- COP1 (COP1 E3 ubiquitin ligase)
- PSMA1 (proteasome 20S subunit alpha 1)
- PSMA2 (proteasome 20S subunit alpha 2)
- PSMA3 (proteasome 20S subunit alpha 3)
- PSMA4 (proteasome 20S subunit alpha 4)
- PSMA5 (proteasome 20S subunit alpha 5)
- PSMA6 (proteasome 20S subunit alpha 6)
- PSMA7 (proteasome 20S subunit alpha 7)
- PSMB1 (proteasome 20S subunit beta 1)
- PSMB2 (proteasome 20S subunit beta 2)
- PSMB3 (proteasome 20S subunit beta 3)
- PSMB4 (proteasome 20S subunit beta 4)
- PSMB5 (proteasome 20S subunit beta 5)
- PSMB6 (proteasome 20S subunit beta 6)
- PSMB7 (proteasome 20S subunit beta 7)
- PSMC1 (proteasome 26S subunit, ATPase 1)
- PSMC2 (proteasome 26S subunit, ATPase 2)
- PSMC3 (proteasome 26S subunit, ATPase 3)
- PSMC4 (proteasome 26S subunit, ATPase 4)
- PSMC5 (proteasome 26S subunit, ATPase 5)
- PSMC6 (proteasome 26S subunit, ATPase 6)
- PSMD1 (proteasome 26S subunit, non-ATPase 1)
- PSMD11 (proteasome 26S subunit, non-ATPase 11)
- PSMD12 (proteasome 26S subunit, non-ATPase 12)
- PSMD13 (proteasome 26S subunit, non-ATPase 13)
- PSMD14 (proteasome 26S subunit, non-ATPase 14)
- PSMD2 (proteasome 26S subunit ubiquitin receptor, non-ATPase 2)
- PSMD3 (proteasome 26S subunit, non-ATPase 3)
- PSMD6 (proteasome 26S subunit, non-ATPase 6)
- PSMD7 (proteasome 26S subunit, non-ATPase 7)
- PSMD8 (proteasome 26S subunit, non-ATPase 8)
- RPS27A (ribosomal protein S27a)
- SEM1 (SEM1 26S proteasome subunit)
- TP53 (tumor protein p53)
- UBA52 (ubiquitin A-52 residue ribosomal protein fusion product 1)
- UBB (ubiquitin B)
- UBC (ubiquitin C)

Gene set: Autodegradation of the E3 ubiquitin ligase COP1
Link: https://reactome.org/PathwayBrowser/#/R-HSA-349425
